Organism: Danio rerio
Source: FishEnrichr library GO Biological Process GeneRIF Predicted zscore
Set type: genes predicted for the term from their co-expression with genes already linked to it

Genes (108):
ajuba, alcamb, arf1, arf5, ascl1a, ascl1b, boc, carm1, cav3, ccndx, cdh2, cdk1, cdkn1ca, cdx4, cemip2, col18a1a, crabp2a, cyp26c1, dbx1b, dhfr, dla, dld, dlx5a, dpy30, e2f7,
efnb2b, eif1axb, elavl1a, epha4a, ewsr1a, fbl, fezf2, fgf3, foxc1a, fzd7a, gar1, gata2a, gbx2, gli1, gli2a, gli2b, gpc4, greb1, her1, her12, her2, her8a, hes3, hes6, hoxb1a,
hoxd4a, id1, igf2bp1, isl2a, lmx1ba, mdka, meis3, meox1, msgn1, myf5, naca, neurog1, nkx2.7, nkx6-1, nkx6-2, nog1, notch3, nr2f1a, olig4, otpb, pbx4, pcdh18b, pcna, pitx3, plod1a,
pmm2, prim1, ptmab, rax, ripply1, rpl22, rpl36, rps19, ryk, sae1, sec31a, selenoh, serpinh1b, shhb, six3b, smad1, smarca4a, smo, sox11a, sox2, ssrp1a, sulf1, tbx2a, tfap2a, tnnt2c,
tnnt3a, utp25, vangl2, wls, wnt5b, yap1, ybx1, zbtb16a

Gene list: noradrenergic neuron differentiation (GO:0003357)
